regulation of double-strand break repair (GO:2000779)
Mus musculus, miEAA, GO Annotations indirect mature

microRNAs (52):
- mmu-miR-106a-5p
- mmu-miR-106b-5p
- mmu-miR-124-3p
- mmu-miR-141-3p
- mmu-miR-15a-5p
- mmu-miR-17-5p
- mmu-miR-181a-5p
- mmu-miR-200a-3p
- mmu-miR-20a-5p
- mmu-miR-20b-5p
- mmu-miR-223-3p
- mmu-miR-24-3p
- mmu-miR-297a-5p
- mmu-miR-301b-3p
- mmu-miR-3064-5p
- mmu-miR-3076-3p
- mmu-miR-3079-5p
- mmu-miR-3085-3p
- mmu-miR-3087-3p
- mmu-miR-30e-5p
- mmu-miR-3112-5p
- mmu-miR-340-5p
- mmu-miR-344d-3p
- mmu-miR-344e-3p
- mmu-miR-3470b
- mmu-miR-34a-5p
- mmu-miR-376b-3p
- mmu-miR-381-3p
- mmu-miR-410-3p
- mmu-miR-425-5p
- mmu-miR-466i-3p
- mmu-miR-466l-3p
- mmu-miR-467b-5p
- mmu-miR-467c-5p
- mmu-miR-467d-5p
- mmu-miR-467e-5p
- mmu-miR-467h
- mmu-miR-5101
- mmu-miR-5108
- mmu-miR-539-3p
- mmu-miR-544-5p
- mmu-miR-592-5p
- mmu-miR-669a-5p
- mmu-miR-669f-5p
- mmu-miR-669l-5p
- mmu-miR-669n
- mmu-miR-669p-5p
- mmu-miR-743a-3p
- mmu-miR-743b-3p
- mmu-miR-7b-5p
- mmu-miR-875-3p
- mmu-miR-93-5p
